# oxoglutarate dehydrogenase complex

Organism: Mus musculus
Source: Gene Ontology annotations
Aspect: cellular component
Evidence codes: IBA biological aspect of ancestor; IDA direct assay; IEA electronic annotation; IMP mutant phenotype; ISO sequence orthology; ISS sequence or structural similarity

A multi-enzyme complex that catalyzes the oxidative decarboxylation of alpha-ketoglutarate (also known as 2-oxoglutarate) to form succinyl-CoA. The complex comprises multiple copies of three enzymes referred to as E1, E2 and E3: oxoglutarate dehydrogenase (lipoamide) (E1), dihydrolipoamide S-succinyltransferase (E2) and dihydrolipoamide dehydrogenase (E3). Additional proteins may also be present.

Genes annotated directly (7):
- Abhd11 (abhydrolase domain containing 11): part of, ISS; IEA; ISO
- Bckdk (branched chain ketoacid dehydrogenase kinase): part of, ISS; ISO; IEA
- Dld (dihydrolipoamide dehydrogenase): part of, IDA PMID:32160276; ISS; IBA; ISO; 1 more
- Dlst (dihydrolipoamide S-succinyltransferase): part of, IDA PMID:32160276; IEA; ISS; ISO
- Kat2a (K(lysine) acetyltransferase 2A): colocalizes with, ISS; ISO
- Kdg4 (alpha-ketoglutarate dehydrogenase subunit 4): part of, IMP PMID:25165143; IDA PMID:36854377; IBA
- Ogdh (oxoglutarate (alpha-ketoglutarate) dehydrogenase (lipoamide)): part of, IDA PMID:32160276; ISS; IBA; ISO; 1 more

Identifier: GO:0045252
Synonyms: alpha-ketoglutarate dehydrogenase complex; dihydrolipoamide S-succinyltransferase complex; KGDHC
Parent terms: is a tricarboxylic acid cycle heteromeric enzyme complex; is a alpha-ketoacid dehydrogenase complex; is a transferase complex
